Organism: Bos taurus
Source: Gene Ontology annotations
Aspect: biological process
Evidence codes: IEA electronic annotation; ISS sequence or structural similarity

Genes annotated directly (3):
- A0AAF6YHR7: involved in, IEA
- AQP1 (aquaporin 1): involved in, ISS
- RHAG (Rh associated glycoprotein): involved in, ISS

Further genes annotated to more specific terms (2):
- RHBG (Rh family B glycoprotein)
- RHCG (Rh family C glycoprotein)

GO term: carbon dioxide transport
The directed movement of carbon dioxide (CO2) into, out of or within a cell, or between cells, by means of some agent such as a transporter or pore.
Identifier: GO:0015670
Parent terms: is a gas transport; is a one-carbon compound transport
Child terms with annotated genes: carbon dioxide transmembrane transport (5)
